Organism: Sus scrofa
Source: Gene Ontology annotations
Aspect: cellular component
Evidence codes: IBA biological aspect of ancestor; IEA electronic annotation

Genes annotated directly (5):
- ABHD2 (abhydrolase domain containing 2, acylglycerol lipase): is active in, IBA | located in, IEA
- CCR6 (C-C motif chemokine receptor 6): located in, IEA
- LYZL6 (lysozyme like 6): located in, IEA
- TMEM217 (transmembrane protein 217): is active in, IEA
- TMEM95 (transmembrane protein 95): located in, IEA

Further genes annotated to more specific terms (15):
- ADAM20 (ADAM metallopeptidase domain 20)
- A0A287BNZ6
- ADAM21 (ADAM metallopeptidase domain 21)
- LOC110256875
- ADAM30 (ADAM metallopeptidase domain 30)
- I3L6Z4
- A0A287AJR1
- A0A4X1THN6
- ADAM29 (ADAM metallopeptidase domain 29)
- A0A8W4FPD2
- F1RJL7
- F1S4A3
- LOC110258345 (disintegrin and metalloproteinase domain-containing protein 20-like)
- A0A287AE08
- RHO (rhodopsin)

GO term: sperm plasma membrane
A plasma membrane that is part of a sperm cell.
Identifier: GO:0097524
Parent terms: is a plasma membrane
Child terms with annotated genes: sperm head plasma membrane (15)
